Organism: Homo sapiens
Source: miEAA, miRTarBase mature

microRNAs (41):
hsa-miR-433-5p, hsa-miR-106b-5p, hsa-miR-520a-3p, hsa-miR-621, hsa-miR-520e-3p, hsa-miR-520g-3p, hsa-miR-302a-3p, hsa-miR-372-3p, hsa-miR-520h, hsa-miR-585-5p, hsa-miR-520c-3p, hsa-miR-150-5p, hsa-miR-4731-5p, hsa-miR-6506-5p, hsa-miR-302b-3p, hsa-miR-20b-5p, hsa-miR-520d-3p, hsa-miR-520b-3p, hsa-miR-302d-3p, hsa-miR-5589-5p, hsa-miR-619-5p, hsa-miR-373-3p, hsa-miR-30a-5p, hsa-miR-302c-3p, hsa-miR-6084,
hsa-miR-106a-5p, hsa-miR-5089-5p, hsa-miR-302e, hsa-miR-93-5p, hsa-miR-186-3p, hsa-miR-1292-3p, hsa-miR-1470, hsa-miR-8485, hsa-miR-512-3p, hsa-miR-4290, hsa-miR-519d-3p, hsa-miR-526b-3p, hsa-miR-3166, hsa-miR-20a-5p, hsa-miR-17-5p, hsa-miR-6807-5p

microRNA set: CEP72
